TT
Homo sapiens, Harmonizome dataset Sanger Dependency Map Cancer Cell Line Proteomics

Link: https://cellmodelpassports.sanger.ac.uk/passports/SIDM00484
Set type: cell line
Association: gene-cell line associations by differential expression of genes across cell lines
Measurement: protein expression by mass spectrometry

Higher abundance (100):
ABAT, ACO2, ACP2, ALG5, APOE, BANF1, BCAM, C8orf82, CALCA, CALCB, CBX8, CCNB1, CHD6, CISD2, CLU, CNPY3, COA3, COX4I1, COX5B, CPD, CPE, CRELD2, CST3, CSTF2T, DHRS7,
DIDO1, DIMT1, ECI1, ERLEC1, FAHD1, FAM174A, FAM193B, FKBP2, GABPA, GGT7, GHDC, HAGH, HNRNPDL, HSPA13, IGSF8, LOC102724978, LOC105374084, LOC105377427, LOC440792, MGST2, MRPL40, MYDGF, NAGLU, NDUFA5, NDUFA6,
NDUFA7, NDUFAB1, NDUFB11, NDUFB3, NDUFB7, NDUFS2, NDUFS3, NDUFS4, NDUFS6, NENF, NME3, NPW, NUCB2, OCIAD1, OR52N2, P4HTM, PAM, PCDHGB7, PCYOX1, PDIA3, PDIA6, PLD3, PODXL2, PRKCSH, PTPRN2,
RALYL, RET, RING1, SCG3, SDK1, SIL1, SPATA20, SST, STIM2, SV2A, SYT2, TIMP1, TMED4, TMEM65, TMX4, TOP3A, TP53I11, TTC19, UGGT1, UQCC2, USP9X, VGF, WTAP, ZBTB18, ZC3H13

Lower abundance (99):
- SEC24C (SEC24 homolog C, COPII component)
- RFC2 (replication factor C subunit 2)
- PSME3 (proteasome activator subunit 3)
- UBE2D3 (ubiquitin conjugating enzyme E2 D3)
- EIF4G2 (eukaryotic translation initiation factor 4 gamma 2)
- RFC1 (replication factor C subunit 1)
- RPS15A (ribosomal protein S15a)
- RPL18A (ribosomal protein L18a)
- TRAPPC1 (trafficking protein particle complex subunit 1)
- HSPBP1 (HSPA (Hsp70) binding protein 1)
- TUBGCP2 (tubulin gamma complex component 2)
- EIF3L (eukaryotic translation initiation factor 3 subunit L)
- UBE2V1 (ubiquitin conjugating enzyme E2 V1)
- RPL10 (ribosomal protein L10)
- RPS24 (ribosomal protein S24)
- IPO4 (importin 4)
- GTF2A2 (general transcription factor IIA subunit 2)
- PSMD8 (proteasome 26S subunit, non-ATPase 8)
- SERF2 (small EDRK-rich factor 2)
- PSMC2 (proteasome 26S subunit, ATPase 2)
- ZW10 (zw10 kinetochore protein)
- AAK1 (AP2 associated kinase 1)
- RPL11 (ribosomal protein L11)
- PRPSAP2 (phosphoribosyl pyrophosphate synthetase associated protein 2)
- RPS6 (ribosomal protein S6)
- ANKFY1 (ankyrin repeat and FYVE domain containing 1)
- RPL12 (ribosomal protein L12)
- RPS14 (ribosomal protein S14)
- TUBA1C (tubulin alpha 1c)
- NAA15 (N-alpha-acetyltransferase 15, NatA auxiliary subunit)
- RPL17 (ribosomal protein L17)
- SH3BP4 (SH3 domain binding protein 4)
- RPS11 (ribosomal protein S11)
- PAPSS1 (3'-phosphoadenosine 5'-phosphosulfate synthase 1)
- CUX1 (cut like homeobox 1)
- RPL23 (ribosomal protein L23)
- SAP30 (Sin3A associated protein 30)
- COPS5 (COP9 signalosome subunit 5)
- HIRIP3 (HIRA interacting protein 3)
- PSMD2 (proteasome 26S subunit ubiquitin receptor, non-ATPase 2)
- PRC1 (protein regulator of cytokinesis 1)
- MAP2K1 (mitogen-activated protein kinase kinase 1)
- RPS23 (ribosomal protein S23)
- C1D (C1D nuclear receptor corepressor)
- RELA (RELA proto-oncogene, NF-kB subunit)
- DRAP1 (DR1 associated protein 1)
- TRMT2B (tRNA methyltransferase 2B)
- USP36 (ubiquitin specific peptidase 36)
- TAF12 (TATA-box binding protein associated factor 12)
- BUB3 (BUB3 mitotic checkpoint protein)
- CAPZB (capping actin protein of muscle Z-line subunit beta)
- ARPC5L (actin related protein 2/3 complex subunit 5 like)
- DDX46 (DEAD-box helicase 46)
- PRDM15 (PR/SET domain 15)
- EXOC1 (exocyst complex component 1)
- RPL27A (ribosomal protein L27a)
- MED1 (mediator complex subunit 1)
- RPS18 (ribosomal protein S18)
- UNG (uracil DNA glycosylase)
- RPS5 (ribosomal protein S5)
- EIF2S1 (eukaryotic translation initiation factor 2 subunit alpha)
- RPS10 (ribosomal protein S10)
- RPS2 (ribosomal protein S2)
- NACC1 (nucleus accumbens associated 1)
- MYO5C (myosin VC)
- RPS3 (ribosomal protein S3)
- GEMIN5 (gem nuclear organelle associated protein 5)
- RPS3A (ribosomal protein S3A)
- RPP25L (ribonuclease P/MRP subunit p25 like)
- LYPLA2 (lysophospholipase 2)
- PSMB2 (proteasome 20S subunit beta 2)
- LRWD1 (leucine rich repeats and WD repeat domain containing 1)
- EIF2S2 (eukaryotic translation initiation factor 2 subunit beta)
- UTP20 (UTP20 small subunit processome component)
- RPS7 (ribosomal protein S7)
- TPD52L2 (TPD52 like 2)
- MAP2K4 (mitogen-activated protein kinase kinase 4)
- SPAG9 (sperm associated antigen 9)
- CAD (carbamoyl-phosphate synthetase 2, aspartate transcarbamylase, and dihydroorotase)
- PPME1 (protein phosphatase methylesterase 1)
- TRIM27 (tripartite motif containing 27)
- HTATSF1 (HIV-1 Tat specific factor 1)
- WASF2 (WASP family member 2)
- FNTA (farnesyltransferase, CAAX box, subunit alpha)
- CRTC2 (CREB regulated transcription coactivator 2)
- RPS16 (ribosomal protein S16)
- MCMBP (minichromosome maintenance complex binding protein)
- CAPZA1 (capping actin protein of muscle Z-line subunit alpha 1)
- RPS8 (ribosomal protein S8)
- ABCF1 (ATP binding cassette subfamily F member 1)
- RPL14 (ribosomal protein L14)
- REXO4 (RNA exonuclease 4)
- AGTRAP (angiotensin II receptor associated protein)
- RPS4X (ribosomal protein S4 X-linked)
- DDX51 (DEAD-box helicase 51)
- ABCF3 (ATP binding cassette subfamily F member 3)
- NCAPG (non-SMC condensin I complex subunit G)
- EIF3F (eukaryotic translation initiation factor 3 subunit F)
- MRTO4 (MRT4 homolog, ribosome maturation factor)
